# MAST2 (microtubule associated serine/threonine kinase 2)

Organism: Homo sapiens
Source: KEA3, Cheng.PPI library
Content: binding partners compiled by Cheng and colleagues

Interacting proteins (23):
ACTN2, CDHR2, DYNLL1, GCN1, LATS1, MXRA7, PTEN, RASSF1, RPS27A, SH3GL2, SLC34A1, SLC9A3, SMN1, STK36, SUMO2, TK1, TPM1, TPM2, TPM3, TRAF2, TRAF6, TTN, ZNF417
